Electric_organ
Homo sapiens, Enrichr library Jensen TISSUES

Set type: genes or proteins expressed in a tissue or cell type
Resource: http://tissues.jensenlab.org/

Genes (27):
ACHE, AGRN, ATP11A, BCHE, CALM1, CALM2, CALM3, CHRNA4, CKM, CKMT1A, CKMT1B, CKMT2, CLCN1, CZIB, DMD, ELL, INO80, NAV1, OARD1, PORCN, RAPSN, SRRM2, SV2A, TMPO, WDTC1,
XK, ZIC3
